Organism: Homo sapiens
Source: miEAA, NPInter precursor

microRNAs (1):
hsa-mir-148b

microRNA set: ZBTB20-AS1
